Set: eyelids fail to open
Species: Mus musculus (genes given as human orthologs)
Database: Harmonizome dataset MPO Gene-Phenotype Associations
Description: eyes remain shut when eyelids are expected to be open (Mammalian Phenotype Ontology, MP_0005176)
Link: http://www.informatics.jax.org/searches/Phat.cgi?id=MP:0005176
Set type: phenotype
Association: gene-phenotype associations from phenotyping studies of knockout mice
Measurement: association by various assays depending on phenotype

Genes (22):
- ACHE (acetylcholinesterase (Yt blood group))
- ATF4 (activating transcription factor 4)
- ATP1B2 (ATPase Na+/K+ transporting subunit beta 2)
- BMP4 (bone morphogenetic protein 4)
- BMP7 (bone morphogenetic protein 7)
- CHRNA3 (cholinergic receptor nicotinic alpha 3 subunit)
- CPAP (centrosome assembly and centriole elongation protein)
- EDA (ectodysplasin A)
- EHD1 (EH domain containing 1)
- FOXE3 (forkhead box E3)
- FREM1 (FRAS1 related extracellular matrix 1)
- GLI3 (GLI family zinc finger 3)
- KAT14 (lysine acetyltransferase 14)
- KDM4C (lysine demethylase 4C)
- MITF (melanocyte inducing transcription factor)
- NPC1 (NPC intracellular cholesterol transporter 1)
- PEX3 (peroxisomal biogenesis factor 3)
- PITX3 (paired like homeodomain 3)
- SCD (stearoyl-CoA desaturase)
- SIRT1 (sirtuin 1)
- SPNS2 (SPNS lysolipid transporter 2, sphingosine-1-phosphate)
- VSX2 (visual system homeobox 2)
